Organism: Gallus gallus
Source: Gene Ontology annotations
Aspect: biological process
Evidence codes: IEA electronic annotation

Genes annotated directly (2):
- ZFYVE27 (zinc finger FYVE-type containing 27): involved in, IEA
- PDZD8 (PDZ domain containing 8): involved in, IEA

Further genes annotated to more specific terms (7):
ATG14, ATP2A2, CALM1, LOC421690, SNAP29, STX17, VMP1

GO term: organelle localization by membrane tethering
The process by which an organelle membrane interacts with another membrane via molecular tethers that physically bridge the two membranes and attach them to each other.
Identifier: GO:0140056
Parent terms: is a membrane docking; is a organelle localization
Child terms with annotated genes: autophagosome membrane docking (6); nucleus-vacuole junction assembly (1)
